# thiamine-containing compound metabolic process

Organism: Saccharomyces cerevisiae S288C
Source: Gene Ontology annotations
Aspect: biological process
Evidence codes: IDA direct assay; IEA electronic annotation

The chemical reactions and pathways involving thiamine (vitamin B1), and compounds derived from it.

Genes annotated directly (2):
- PHO3 (acid phosphatase PHO3): involved in, IDA PMID:2407294
- THI80 (thiamine diphosphokinase): involved in, IEA

Further genes annotated to more specific terms (12):
- PET18 (Pet18p)
- SNZ2 (pyridoxine biosynthesis protein SNZ2)
- SNZ3 (pyridoxine biosynthesis protein SNZ3)
- THI11 (4-amino-5-hydroxymethyl-2-methylpyrimidine phosphate synthase)
- THI12 (4-amino-5-hydroxymethyl-2-methylpyrimidine phosphate synthase)
- THI13 (4-amino-5-hydroxymethyl-2-methylpyrimidine phosphate synthase)
- THI20 (trifunctional hydroxymethylpyrimidine kinase/phosphomethylpyrimidine kinase/thiaminase)
- THI21 (bifunctional hydroxymethylpyrimidine kinase/phosphomethylpyrimidine kinase)
- THI22 (putative phosphomethylpyrimidine kinase)
- THI4 (thiamine thiazole synthase)
- THI5 (4-amino-5-hydroxymethyl-2-methylpyrimidine phosphate synthase)
- THI6 (bifunctional hydroxyethylthiazole kinase/thiamine-phosphate diphosphorylase)

Identifier: GO:0042723
Synonyms: thiamin and derivative metabolic process; thiamin and derivative metabolism; thiamin-containing compound metabolic process; thiamine and derivative metabolic process; thiamine and derivative metabolism; thiamine-containing compound metabolism
Parent terms: is a sulfur compound metabolic process; is a pyrimidine-containing compound metabolic process
Child terms with annotated genes: thiamine metabolic process (14); thiamine diphosphate metabolic process (8); thiamine-containing compound biosynthetic process (13); thiamine-containing compound catabolic process (1)
